GOBP_REGULATION_OF_SENSORY_PERCEPTION
Homo sapiens, MSigDB 2026.2.Hs, GO biological process

regulation of sensory perception

Exact source: GO:0051931

Members (23):
ACP3, ADORA1, ATPSCKMT, CCL3, CCN3, FABP5, GPR171, GRM1, GRM5, IL10, IL10RA, MGLL, MRGPRX1, NMU, OPRPN, PIRT, SMR3A, SMR3B, SPX, TAC1, TAC4, TMEM100, ZFHX2
